# mesenchymal cell development

Organism: Canis lupus familiaris
Source: Gene Ontology annotations
Aspect: biological process
Evidence codes: IEA electronic annotation

The process aimed at the progression of a mesenchymal cell over time, from initial commitment of the cell to its specific fate, to the fully functional differentiated cell.

Genes annotated directly: involved in, IEA (4):
HEY2, HEYL, NOTCH1, TBX20

Identifier: GO:0014031
Parent terms: is a cell development; part of mesenchymal cell differentiation
